GO term: presynapse
Species: Gallus gallus
Database: Gene Ontology annotations
Description: The part of a synapse that is part of the presynaptic cell.
Identifier: GO:0098793
Synonyms: presynaptic terminal
Parent terms: is a cellular anatomical structure; part of synapse
Child terms with annotated genes: synaptic vesicle (113); presynaptic membrane (89); terminal bouton (18); axon terminus (42); presynaptic active zone (44); presynaptic endosome (4); presynaptic endocytic zone (8); presynaptic cytosol (15); presynaptic cytoskeleton (5)
Aspect: cellular component
Evidence codes: IBA biological aspect of ancestor; IDA direct assay; IEA electronic annotation; ISS sequence or structural similarity

Genes annotated directly (7):
- CPLX1 (complexin 1): is active in, IEA | located in, IEA
- CPLX2 (complexin 2): is active in, IEA | located in, IEA
- DNAJC5 (DnaJ heat shock protein family (Hsp40) member C5): is active in, IBA; IEA
- MAGI1 (membrane associated guanylate kinase, WW and PDZ domain containing 1): is active in, IDA (part of glutamatergic synapse; part of retina) PMID:20219992
- SH3GL1 (SH3 domain containing GRB2 like 1, endophilin A2): is active in, IBA
- SH3GL2 (SH3 domain containing GRB2 like 2, endophilin A1): is active in, IBA | located in, ISS; IEA
- SH3GL3 (SH3 domain containing GRB2 like 3, endophilin A3): is active in, IBA

Genes annotated directly: located in, IEA (86):
A0A8V0X654, A0A8V0Y343, A0A8V0YRI6, A0A8V0ZMJ5, A0A8V0ZNI0, ADCY1, ADORA2B, ADRA2A, AP2B1, AP2S1, AP3M2, APBA2, ARHGAP44, ATG7, ATP6V0A4, ATP6V1A, ATP6V1C1, ATP6V1D, ATP6V1H, BEST1, BLTP1, BSN, C1QL1, C9orf72, CACNA1B,
CACNB2, CACNB4, CADPS, CALB2, CANX, CAPN2, CHRD, CHRM2, CHRNA1, CHRNA2, CHRNA3, CHRNA4, CHRNA5, CHRNA6, CHRNB3, CNR1, CYP46A1, DGKI, DNM1, DOC2B, ERC1, ERC2, FBXL20, FXR1, GIT1,
GRIN3A, GRK2, HTR2A, ITSN2, KCNH1, LIN7C, LOC112533511, LOC415414, MX1, MYO18B, NGFR, NOG, OPHN1, PARK2, PARK7, PDZD11, RAB3A, RPH3AL, SCRIB, SLC22A3, SLC29A4, SLC32A1, SLC4A8, SLC5A7, SLC6A1,
SLC6A4, SMCR8, SNAP29, STXBP1, SV2A, SYT11, SYT12, SYT4, TBC1D24, TPRG1L, UNC13A

Genes annotated directly: is active in, IBA | located in, IEA (4):
HIP1 SLC8A2 SYNJ1 SYNJ2

Genes annotated directly: is active in, IEA (39):
- NPTX2 (neuronal pentraxin 2)
- AP3D1 (adaptor related protein complex 3 delta 1 subunit)
- YWHAH (tyrosine 3-monooxygenase/tryptophan 5-monooxygenase activation protein eta)
- SEMA7A (semaphorin 7A)
- PPFIA4 (PTPRF interacting protein alpha 4)
- MGLL (monoglyceride lipase)
- HSPA8 (heat shock protein family A (Hsp70) member 8)
- CNRIP1 (cannabinoid receptor interacting protein 1)
- AP3B2 (adaptor related protein complex 3 beta 2 subunit)
- CDK5R2 (cyclin dependent kinase 5 regulatory subunit 2)
- PTK2B (protein tyrosine kinase 2 beta)
- THY1 (Thy-1 cell surface antigen)
- NAPEPLD (N-acyl phosphatidylethanolamine phospholipase D)
- S1PR2 (sphingosine-1-phosphate receptor 2)
- ARPC2 (actin related protein 2/3 complex subunit 2)
- KCNJ8 (Potassium inwardly rectifying channel subfamily J member 8)
- EPS15L1 (epidermal growth factor receptor pathway substrate 15 like 1)
- PRSS12 (serine protease 12)
- BACE1 (beta-secretase 1)
- DVL1 (dishevelled segment polarity protein 1)
- RGS7BP (regulator of G-protein signaling 7 binding protein)
- GNB5 (G protein subunit beta 5)
- SEPTIN6 (septin 6)
- S1PR1 (sphingosine-1-phosphate receptor 1)
- CNTN6 (contactin 6)
- VPS35 (VPS35 retromer complex component)
- PFN2 (profilin 2)
- DNM3 (dynamin 3)
- SPTBN2 (spectrin beta, non-erythrocytic 2)
- LRFN2 (leucine rich repeat and fibronectin type III domain containing 2)
- DISC1 (disrupted in schizophrenia 1)
- KIF1B (kinesin family member 1B)
- CADPS2 (calcium dependent secretion activator 2)
- FBXO45 (F-box protein 45)
- AP1G1 (adaptor related protein complex 1 gamma 1 subunit)
- RGS7 (regulator of G protein signaling 7)
- S1PR4 (sphingosine-1-phosphate receptor 4)
- CAP1 (cyclase associated actin cytoskeleton regulatory protein 1)
- TRPC5 (transient receptor potential cation channel subfamily C member 5)

Further genes annotated to more specific terms (214):
A0A8V0Z2H4, A0A8V1AB59, ADAM23, ADCY8, AMPH, ANKS1B, ANO1, ANP32E, AP1B1, AP2M1, ARL6IP5, ATM, ATP6AP2, ATP6V0A1, ATP6V0C, ATP6V1B2, ATP6V1G1, ATP6V1G3, BCL2L1, BDNF, BIN1, BLOC1S6, BORCS5, C1QA, CACNA1D,
CACNA2D1, CACNA2D3, CADM1, CADM3, CALB1, CALM1, CDH2, CDH8, CHRNA7, CLTA, CLTB, CLTC, CNTN1, COPS4, COPS5, COX16, CPLX3, CPLX4, CRHR2, CTBP1, CTBP2, CTNNB1, DAO, DLG2, DMXL2,
DNAJC6, DNM1L, DRD2, DTNBP1, EFNB1, EGFLAM, EPHA4, EPHB2, ERBB2, ERBB4, FAM107A, FLRT2, FLRT3, FMR1, FZD3, GABRR1, GAD2, GIPC1, GLRA3, GRIK1, GRIK3, GRIK4, GRIN2B, GRM3, GRM7,
HCN1, HTT, ICA1, ITGA3, ITSN1, KCNA1, KCNAB2, KCNC1, KCNC2, KCNC4, KCNJ3, KCTD12B, KCTD16, KCTD8, KIRREL3, LAMP1, LAMP5, LOC107049953, LOC107051159, LOC769223, LRFN3, LRRK2, MCTP1, MCTP2, MPP4,
MYO6, NAPB, NCSTN, NECTIN1, NEFL, NGF, NRP1, NRXN1, NRXN3, NTM, NTRK2, NTS, OSBPL2, OTOF, PACSIN1, PCDH17, PCDH8, PCLO, PHAF1, PHF24, PI4K2A, PICALM, PICALML, PICK1, PNISR,
PNKD, PPFIA1, PPFIA2, PPFIBP1, PPFIBP2, PPT1, PRKCB, PTPRD, PTPRS, RAB26, RAB3C, RAB3GAP2, RAC1, RAD51, RGS9, RIMBP2, RIMS1, RIMS2, RIMS3, RIMS4, ROGDI, ROR1, RPH3A, SCAMP5, SENP1,
SENP7, SEPTIN2L, SEPTIN4, SLC17A5, SLC17A8, SLC18A2, SLC18A3, SLC18B1, SLC1A1, SLC1A2, SLC30A3, SLC35D3, SLC35F1, SLC35G2, SLC40A1, SLC4A10, SLC6A17, SLC6A2, SLC9A6, SNAP25, SNAP91, SNCB, SNCG, SNX4, STON1,
STON2, STX10, STX11, STX19, STX1A, SUMO3, SV2B, SV2C, SVOP, SYAP1, SYN2, SYN3, SYNGR1, SYNGR2, SYP, SYPL1, SYPL2, SYT1, SYT13, SYT2, SYT7, SYT8, SYT9, TAFA4, TANC1,
TENM2, TMEM163, TMEM230, TOR1A, TPBG, TRAPPC4, TRIM9, TRIO, TSNARE1, UBE2I, UBE3A, USP14, VAC14, VAMP4
